regulation of cell projection assembly
Homo sapiens, Gene Ontology annotations

Any process that modulates the rate, frequency, or extent of cell projection assembly.

Identifier: GO:0060491
Parent terms: is a regulation of cell projection organization; is a regulation of cellular component biogenesis
Regulates: regulates cell projection assembly
Child terms with annotated genes: regulation of plasma membrane bounded cell projection assembly (207)
Aspect: biological process
Evidence codes: IBA biological aspect of ancestor; IEA electronic annotation; IMP mutant phenotype; ISS sequence or structural similarity

Genes annotated directly (3):
- FAM110C (family with sequence similarity 110 member C): involved in, IMP PMID:19698782; IBA
- CCL19 (C-C motif chemokine ligand 19): involved in, ISS
- CTTN (cortactin): involved in, IEA

Further genes annotated to more specific terms (206):
SEPTIN9, CEP135, PIK3CA, ANLN, RAP1GAP, RAP2A, ABITRAM, LIMK2, FER, CEP97, EPS8L3, ODF2, LIMA1, ARHGAP35, DCDC2, ARHGAP44, RABL3, HAP1, RCC2, RHOQ, RAB11A, PLEKHM1, BBS4, KCTD17, HSP90AA1,
OCLN, TACSTD2, PIK3R1, RAB29, LPAR1, FNBP1L, MAP4, P2RX7, EPHA2, WDPCP, GSK3B, BRK1, USP17L2, ACTR3, P2RY12, ACTR2, GAP43, RAPGEF2, RIPOR2, SH3YL1, CDC42EP3, HCK, EPS8L2, EVI5L, CARMIL2,
ODF2L, MSTN, ATP8B1, HRAS, WDR44, CDC42EP4, MNS1, TBC1D7, TESK1, STAP1, CEP128, HTT, CYFIP1, PLXNB3, NRXN1, MIR214, TWF1, YAP1, CORO1C, ZMYND10, RAB17, INTU, IFT20, RAB5A, KCTD10,
ARPC2, CROCC, RAC1, FMR1, MARCHF7, PLCE1, DYNLT2B, CCDC88A, C15orf62, WRAP73, CFL1, WNT1, CDKL1, CDC42EP2, NDEL1, RALA, CDC42EP5, AVIL, TENM2, RBX1, GDI2, CLRN1, CNTROB, EPHB2, ARF6,
ATG5, EVL, TCHP, ARAP1, WASL, DYNC2LI1, ADAMTS16, WASHC1, MAPK15, RAB10, TWF2, CSF2, PLPPR5, TENM1, CDC42, TNF, HRG, FUZ, MIR196A1, LRRK2, RAC2, NLGN1, ABI2, DMTN, MCIDAS,
PODXL, AUTS2, DAAM2, SRGAP2C, RABEP2, CUL3, TRPM2, CYLD, TMEM216, RAB3IP, EPS8, ODAD3, STAU2, LUZP1, DPYSL3, SDCCAG8, MIEN1, CEP120, WAS, EPS8L1, PPP1R35, ENTR1, ARHGAP24, NRP1, CDKL5,
KIT, PPP1R16B, IFT140, CAV1, TRIM32, NEURL1, PLEK2, ATG3, CCP110, SLIT2, CDK10, KANK1, F2RL1, RAB11B, MYO3A, MYO10, GPM6A, KIF24, AKIRIN1, IL5, TNIK, SEPTIN7, RAB11FIP3, PRKCD, CCL21,
NCKAP1, CDC42EP1, ABI3, MPHOSPH9, ZMYND8, SYNE1, ARF4, TSLIG3A, PFN2, MYO3B, DEF8, KATNIP, TGFB3, AKT1, CCR7, SAXO1, TAPT1, PALM, TBC1D30, COBL, IFT88, APC, FSCN1, WASF2, DOCK11,
PFN1, MARK4, SYNE2, RAPGEF6, KIF9, STK26
